acrosomal matrix
Sus scrofa, Gene Ontology annotations

A structural framework, or 'dense core' at the interior of an acrosome. May regulate the distribution of hydrolases within the acrosome and their release during the acrosome reaction.

Identifier: GO:0043159
Parent terms: is a cellular anatomical structure; part of acrosomal vesicle; part of vacuole
Aspect: cellular component
Evidence codes: IBA biological aspect of ancestor; IEA electronic annotation; NAS non-traceable author statement

Genes annotated directly (3):
- ACR (acrosin): located in, NAS PMID:8144514
- CYLC1 (cylicin 1): is active in, IBA | located in, IEA
- SPACA3 (sperm acrosome associated 3): located in, IEA
